Thyroid Hormone Stimulant
Homo sapiens, Enrichr library MAGMA Drugs and Diseases

Set type: genes mapped to variants associated with a trait
Resource: https://github.com/nybell/drugsets/tree/main/DATA/GENESETS

Genes (9):
SERPINE1, AHR, THRA, THRB, F9, NFE2L2, THBD, TSHB, PPARG
